Arthropoda: Insects
Homo sapiens, Enrichr library HomoloGene

Set type: genes grouped by the oldest clade in which they have homologs
Resource: http://www.ncbi.nlm.nih.gov/homologene

Genes (1439):
ATP6V1G2 SHPRH RFNG TIMCC HSD3B2 MUSK COX18 ANXA11 ABCA5 TMEM242 PRMT9 LANCL1 SUMO3 DDX4 VPS4A ANO2 IGF2BP1 LZTR1 RNASEH2B FBXW7 RASA1 KLHL22 PPEF2 UGT1A1 LLGL1
LRR1 EBF3 TMA16 PNLIPRP3 TCF12 NUP107 FCHO2 SLC12A2 DDAH1 SAP30L MEGF8 SLC2A6 NOCT EEF1A2 TMEM138 CFAP161 TTI1 CHRNB2 HS6ST1 UNC119 SLC28A2 ESRP1 NELFB SMYD5 MGST1
MED11 ADAT3 DCST1 RWDD4 KAT7 MAPKAP1 ALPP FTMT FLOT2 DNAH10 CARMIL1 TTC39C SLC24A2 H4C13 MKNK1 SLC44A4 H3-3B ADCY3 LYPLAL1 FJX1 GTF2H5 SMAD1 TAF11 ATG12 RHOBTB2
MDN1 CRYAA ANAPC4 CSNK1G3 HUWE1 GARNL3 FKBP14 RAB23 GIT2 UGT1A3 MAB21L2 CDK20 MAEL POU4F3 CHRAC1 PDE2A HPF1 SEMA3A DCUN1D1 H3C8 HERPUD2 HMG20A H3C7 DNAH12 SCD
MRPL39 OTOF UBE2E2 DCAF10 NT5DC1 SLC45A1 DNAAF10 NR2E3 UQCRB WDR81 ANO1 CYP2C18 PPP1R42 CASP3 DGKH POP7 FCHSD2 SEPTIN2 EDRF1 GATC ELOVL4 CYLD PTOV1 INTU VPS26B
NEGR1 ROGDI BZW1 COMMD4 GOLGA2 C2orf42 CCNE1 LHX1 BLVRB KRTCAP2 PIWIL2 ALPG MIX23 AHCYL2 DYNLRB2 NDUFB7 EPN1 CNN3 SHH SERPINE1 CPA1 RABL6 TDRD9 NIPBL LOXL2
NOSTRIN OTUD7B TMEM11 RAB4B SLC1A6 POC1A MIB2 STK40 EIF3J TMEM64 RGS17 TTYH3 ABCG5 NOAZFP SDHC SMS GCM1 PTEN ZNF501 KIAA0319 WDSUB1 RNF10 PDHA2 RABAC1 PTCD2
ZNF226 NUS1 SMG8 H3-4 PAFAH1B2 TXNDC17 CRHR2 TGS1 RAB9B NPC2 NME7 MCM6 TK2 TSPAN9 NUP35 CAPN9 FAT4 OSR2 SMARCAD1 UTP3 CCDC102A EXD2 DGCR8 PTCD3 FKBP6
SCARB1 CUEDC1 USH1G RASSF8 DNAI3 VKORC1 MRPL23 PHTF2 OPA3 ORAI3 FBXL6 RBMX2 DRC2 INTS14 FZD1 ZCRB1 DFFB PFDN4 RIT2 CLVS2 ACVR1 PEX11G DNAH2 FKRP ATG14
WNT1 CFAP298 TMEM70 MRPL37 HACD3 NRM ROMO1 MED30 TMEM223 GABPA BCAS3 MYORG H4C11 TRUB2 MAP3K4 TMEM170A NGEF MYLIP CBX1 MRPL18 BTBD3 ADCY2 PTPN11 CDC7 SLC4A1AP
FKBP8 SYTL4 ZZZ3 ZFTRAF1 CCDC43 THEM6 MAFK MROH1 TMEM234 NKAIN3 OPN4 KANSL2 ACE KIF2A RECK TMEM120A LRP6 KLHL27 PANK1 SPIRE2 FBN2 ANKRD13D ALPL CTU2 VAT1L
STX8 ROR1 CTSO NF1 CEL MSI2 CLTA RNF141 MED28 PORCN TEKT3 ROBO2 TMEM208 FCN1 SLC66A3 LSAMP TONSL NCDN UBAC1 RAB26 ADAMTS7 GSTCD RGS7 AIMP1 CCNG1
CHST6 STAT5A CFAP45 ATG2B ANXA6 ANK3 PGLYRP3 MRPS33 DRAM1 TRNAU1AP SNX18 UBR3 RIOX1 CRHBP CNN2 TMEM258 PIH1D1 FIBCD1 C2CD5 UBOX5 DHX33 MLX DNAL1 RSPH3 ENKUR
MYO7A GMFB TGFBI UFSP2 CAMKK1 FIBP SNAP25 NR2F2 MOSMO RAD21 H3C10 PCK1 WEE1 SPR USP35 IGFALS TBC1D19 GRINA JAG1 TAF8 LYZL1 IFT20 CCND2 RPLP2 NPFFR2
H3C13 RXFP1 ADCY1 DUSP7 CYB5R5 FMNL2 FYRD1 DNAJC22 CLINT1 OAF H3C3 URAD METTL25 LHX6 UBIAD1 CFAP299 RASL11A TECPR1 ASCC2 SVIL RPUSD1 TMPRSS9 TSPO CCDC12 GXYLT2
ZNF91 TMEM63A PAQR4 ZNF569 ARHGAP17 PYCR1 MED16 B3GNT4 VNN2 LGALS9B CAPNS2 SSTR4 CIMAP1D UNC80 LIMK1 TRHR AGK CHRNA3 TPPP SLC7A4 CHRNA4 DRC5 ODR4 MBNL3 ABLIM3
UGT2A3 C9orf85 MOK NANP LANCL3 ADAM19 BMAL1 RNF144A C15orf40 CMC1 CFAP43 SMUG1 RHBG MRPL27 KLHL10 NLGN3 FGFR1OP2 DUSP22 RTRAF SLC7A9 TWSG1 RACGAP1 BTRC DNAL4 POLR3E
MRPS23 GPR155 TSPAN17 SLC9A5 CSGALNACT1 BIRC2 STAU2 AKTIP GTF2F1 EEF2KMT DYRK4 L3MBTL3 ATP5MG TIMM23 UQCRQ MED21 TMEM177 ANO5 HPN CNEP1R1 DMD ITPKA REM1 THOC7 EIF2S2
FUT6 KCNIP4 WDPCP IK UBE4A DCAF12 GADL1 PLPP6 KIF13B MTERF3 USP47 SRL GUCY1A2 SLC25A4 RGS11 FBXL16 CFAP44 PSMF1 CHCHD4 TMEM50A RWDD2A SERHL2 PNLIP EMC6 MRPL9
QSOX2 TMPRSS11B SPAG1 FANCI WASHC1 LHFPL3 TSPAN6 TLR3 NDUFA6 TGM1 MRPL17 TMPRSS3 PARVB SERPINI1 SLC46A3 STK26 MED24 SPEF1 MYO3A DAW1 SEC14L4 MIGA2 CXXC1 CDIN1 MRPL45
KCNIP1 PCBD1 GHSR DSCAML1 NOX4 NOP10 LMNA ADPRS SLC25A30 PEX14 ACSBG2 DNAJC5 NPSR1 PAPLN PCIF1 CYB5D1 DVL3 MRGBP UBR5 PRDX4 NUDCD3 FSCN2 OPCML DCUN1D3 OSGIN1
JUN TLCD3B WNT7B MIOS RPS6KA3 RCOR1 KEAP1 NR1I2 GLMN CRYAB PICALM CREG1 TLK1 WFS1 ROBO3 NSMAF CMAS EXTL3 GPANK1 CEP104 TMTC3 MED22 GLIPR2 POLE3 RBM48
DRC7 AREL1 TSLIG3A OCIAD1 LRRC49 ACBD7 SRC PDE12 SLC7A14 RUFY2 FRMD8 AKIRIN2 NANS CRY1 BEST3 TRMT44 ARL6IP1 H3C14 SLC1A1 ZSWIM5 PAIP1 UPP1 DRC8 CHTF8 AJM1
C2orf69 ABI2 MTMR10 WIF1 C19orf12 INPP5J SUMF1 TFAM MBTD1 RERGL CORO2A GCC1 SCGN TRAF6 COQ10B ACAT2 UBE3A NDUFB5 MARCHF5 HNF4A TMEM35A DNAI4 CCDC170 RTF1 DNAH6
SMYD4 CPA6 H3C4 OGFOD3 CSDE1 MYO1B TRAPPC10 POP1 SMNDC1 ZMYND10 TBK1 ELOVL7 TSSK2 GLRB B3GNT1 NOX5 NRBP1 NUP88 PDE8B NECAP1 CFAP58 HAND1 TENT2 WNT6 TNKS
PBK SLC44A1 NUDT18 MRPL21 LRMDA TCEA3 PRKG1 SIX6 SMPD4 MCM10 SUFU BAP1 LAMTOR3 BICDL1 BMP2 TUBG2 CRCP MFAP4 EMC10 FZD5 CHRNA2 MRM3 SOS2 ATP6AP2 DRC11
PIKFYVE TTC19 NME6 KCTD15 INHBA CPM PLXNB1 KAZN AKT2 RPRD1B GAK SGSH MRPS14 RUNDC1 INTS6L TM7SF3 SLC7A8 ECE1 CFAP251 CTRB1 TRIB2 CCKBR INTS15 ACTR10 SLC24A4
TRPM3 TRAK1 NELL1 LSM12 FBXW5 ATPAF1 CACNA2D4 RPS6KA4 RSPH9 CASP7 PRSS56 ARSI SLC45A4 SIPA1L2 TEKT2 ODAD2 ANGEL1 MSL3 DSCAM SOX21 GPM6A SNAPC3 MIB1 EME1 SPAG7
TMEM43 RBL2 SGPP1 RFWD3 DIRAS2 NIPSNAP2 SCRN3 KCMF1 LHX3 H2AJ ADCY8 LOC102724652 ECT2 HTR1F AKAP10 MYO18A CPB1 DDA1 CFAP206 TAB1 PRKRA TIMM8B ANKFN1 HEATR6 NFIC
NOS1 ADRB2 GFOD1 IDS LMO4 PTER NDUFAF4 ATP5MF-PTCD1 LTAP1 MT-ND5 PIGG POGLUT2 SLC24A3 SNX21 IP6K2 EZH2 TTLL1 FBXL9P TFAP2A ZC3H15 KLF3 SSBP3 TGM4 MED27 CYP27A1
MBLAC1 KIAA1143 STX17 MAP3K15 MEIOB DLG1 INTS2 AHCYL1 ARHGEF39 RHBDL3 POLR1H RTCA STARD7 KHK LHX8 TADA1 ING1 HOMER2 ESRRG RFXANK HINFP SLC30A7 TIMM13 MAD1L1 PRSS3
GEMIN2 TSNARE1 BEST4 CNTN3 RBM45 RHPN2 SLC36A2 NUP37 THOC5 FBXL14 TBCA CDAN1 CD81 PRSS22 CCDC39 UNC5C BORCS5 INTS8 SELENOT LYRM2 DNAAF3 TNFAIP8 DEF8 MKRN2OS DDHD2
DNAJB2 LRSAM1 TBL1X VPS37A SKIC3 WASHC3 TEC DMAC2L MTHFD2 FAM114A2 TPH1 DNALI1 DCLRE1C TIMELESS PPT2 MANEA MPND TXNDC5 DONSON XXYLT1 CPQ ENPP5 TFCP2 KISS1R NFKBIA
STAMBP PHF19 TGFBR1 ACYP2 OCA2 MTTP BRS3 USE1 NR5A2 RAD54L2 TRIM45 INO80 ULK3 ADAM10 HCN3 SMO NPR1 NISCH PIAS1 LYZL2 CHM DRD4 NCK1 CHN1 UCK2
ECI1 MFSD1 NEURL4 DNAAF5 NEO1 ARF4 DAXX BNIP1 CTNND2 H3-3A INTS1 ESF1 BORCS8 CLASP1 CROCC SMARCC2 FTSJ3 RPS6KC1 TIGD2 ABCC9 BIRC6 NMRK1 ELOVL1 ARL2BP CPO
TIMM50 TMEM86A MT-ND3 NOTCH1 DDX19B INTS7 HRH2 NCAPH MRPL44 SLC19A3 HENMT1 ERI2 PRSS27 HTRA2 PEBP1 PTPRB TIMMDC1 FGFR2 MEF2C POFUT3 KPNA2 UBE3C FUT5 RXRA PSAP
LRP1 HINT3 BLTP3B ADCY10 TRAF4 EXT2 IBTK FEM1B PRKAR1A SLC6A18 ARHGAP35 NFKB2 ABR NMUR1 ACVR2A TMEM65 TMC5 RASGRF2 LHX2 PIK3CD ANPEP ROS1 HS3ST3B1 RXFP2 LMO3
ASAP1 BTD L3MBTL4 ATP5PD NELFCD CEP135 C15orf61 PDIA5 CLIC5 DNAH9 PRSS1 XYLT1 RCN2 TENM3 GIPC3 PDE7A PGLYRP4 PGLYRP2 FST FHIP2A PGAP1 LENG1 KIF11 SNX25 KLHL17
PLK4 DUSP26 SEC61B PACRG KCNK9 MRPL14 SIRT7 SLC6A9 COTL1 TMEM267 JAZF1 CHSY1 USP20 DNAH3 KIFBP LMO1 SEMA5B RAB5C SLC9B2 EMC9 UROS DENND4A ABTB2 SHC4 XIAP
RPUSD2 NCAPG WBP4 BTBD17 VPS37B TMPRSS5 ITPKB SPHK1 RNF2 ODAD4 FDX1 LETMD1 PALS1 KLHL5 CARHSP1 BOK ALPI NUP43 WNT10B SMAP2 NUP54 RPP25L CCDC40 EFHC2 DCTN1
BCCIP CHST11 SYAP1 KCNJ8 HTR4 BLTP1 GPR84 ADRB1 PARP16 OTOP2 NR1H2 EPHB1 MBD2 GNL1 NMBR ZNF830 NDC1 SCARB2 SDCBP ZFYVE1 UBQLN1 CNTNAP2 PDCL FBXL15 ILRUN
IST1 PTPN2 BMPER RABIF SAMTOR CFAP57 RCAN2 SETMAR ADAP1 GLRX2 OARD1 MRPS28 DENND5B EGLN3 RNF139 MNS1 EFHC1 OSBPL1A DOP1A NELFA RLBP1 ABCD2 MMP25 RPL23A ANKRD29
HTR2C SDCCAG8 STXBP5 MED13 CIBAR1 CALCRL EDC3 NUP160 HMCES ADO PHIP LIG3 TSPAN13 UGT2B4 UBP1 CBFA2T2 DNAI1 CNPY4 SLC6A17 TSC2 MAP2K3 SLC16A9 VAV1 MED4 ATP11B
GRM8 CBFA2T3 DOCK3 METTL3 SLC6A5 MRPS21 CA9 SLC41A2 CUEDC2 SMAD3 FBXO9 PLSCR3 KATNAL1 SCN2A ALDH1L2 CIB1 CCND3 CAPSL MSTN MMGT1 RALGPS1 POP4 DPCD PPP1R3D PRORP
TUBGCP5 TMEM181 CHCHD2 CREBL2 TMEM179 ASTL CTDSPL2 ANKRD39 ERP29 SLCO5A1 MEN1 ANKRD27 IDUA TPR IPO13 DRC1 KDM2A RAB36 DIAPH1 MYLK2 PSME3IP1 FBXL4 MYD88 FABP7 RASL10B
ZDHHC23 DPEP3 FAF1 ARL4A TMEM183A NF2 TPD52L2 SPRING1 MYO1C PCBP3 HEATR3 BRK1 TOMM22 PSMD5 SUMO2 LPCAT1 SULT1C4 RBM18 SMAD4 MRRF GINS3 CD151 DCAF6 LOC101928558 FER1L6
LOC102724828 ARHGAP19 ATP5MC2 STAM2 PRSS38 HOOK3 PHF7 NEURL2 RDH13 HS2ST1 SUZ12 BTBD19 PGGHG MRPS30 H3C2 KIRREL1 SPON2 GNB2 KCTD5 CHD5 DNAH8 CHRD MED12L VAMP2 RNF220
NXT1 H4C6 GABRA3 PEX11B SLC17A6 TMPRSS4 SUDS3 MORN3 HYPK UGT2B11 FBXL7 PDE5A GNA13 LRP4 TTPAL INTS10 F10 FBLN2 PDE1A ABHD2 LRRN2 INTS4 HPCAL1 FNDC3A H3C11
APPBP2 VIPAS39 TMEM132E SRXN1 MT-ND2 MEP1B EPB41L4A ENPEP GGCX ZNFX1 LIN28B NWD2 DNAAF11 ATP1B1 COX6A1 CCDC85C DCUN1D4 CLSTN2 NUP133 COX4I1 FLOT1 VKORC1L1 PRKDC RAB40C KIF12
SPRED2 USP9X TPGS2 CRISP2 KHDRBS3 GOLGA7B CISD2 C5orf22 PEX19 VNN1 NDEL1 PRLHR RIC8A SEC31A NR2C2AP BRPF1 CYP3A5 DRC4 SRGAP1 DNAJC12 NLGN2 TMPRSS11D NKX2-4 SPSB3 RAP1GDS1
HPGD ZFYVE19 SSBP1 GPC5 MED8 NDFIP1 TADA3 SEPTIN11 NT5DC3 COMP MELTF CCNQ TLE4 BCDIN3D PDE11A CYTH1 DNAAF6 SIX1 SORL1 PNLIPRP1 SLC5A8 SDHAF3 SH3GLB1 REV1 SRRD
HYCC1 RRP7A SCYL2 METTL4 QTMAN APOD RNF41 RASD1 SREBF1 HEMK1 TOR1A CHIC2 CFAP52 SLC31A1 TULP3 CBFB PTK7 CTBP2 REN ELAVL2 INPP1 NPY5R MCRS1 TIMM29 C3orf38
ZNHIT6 TSPAN33 ZRANB1 DLL1 MORN4 BRMS1L PRTN3 TBC1D7 INTS6 GNMT SERP1 LRPPRC INO80C PPP4R3B CNN1 SNX8 SVEP1 LAMTOR2 MRPL47 MMD DHX57 DRC3 AIG1 DNAAF4 DNAJC28
PRADC1 TMEM214 BMP7 PLB1 GLMP DEPDC5 NPHS1 RBM10 PLCB1 DHRSX KDM5A RIBC2 MRPL10 TTC28 PDSS2 GLB1L CDK10 SLC39A3 SIL1 DNAH7 BET1 GGA1 EGFL7 HS3ST5 UGT2B17
MT-ATP6 ZNHIT3 SLC7A5 STK17B KDM4B ATP5PB CCNG2 DCLK2 PXK GREM1 THOC6 MTA1 RANBP9 UBE2QL1 MPV17L PARG HDC ARG2 FUZ HLF ACADS RAP2B CLXN FARP2 HERC2
PIWIL3 EIF2AK3 ATP1B2 MOB2 PTPN9 H4C2 RALGAPA1 MTPAP ADAM11 CACHD1 RASSF4 VPS72 RNF126 ING4 DYNLT1 MOXD1 INPP4A PALS2 CYBRD1 CIT ZC4H2 THUMPD1 USP34 NTM ENOX1
PRSS55 LGR5 CTTN PITX2 PRSS2 MRPL38 CACNA2D3 LAPTM4A SPON1 TACR2 NDUFB8 FAM20B SMURF2 OCRL LRPAP1 DNAH5 COL15A1 CSRP3 HYKK TIMM9 DNAI2 NPL IQUB H4C15 A4GALT
CC2D2A LIPM FMR1 MED14 GSAP PAK4 SWAP70 SIN3A GPR52 STRIP1 TAF12 ICA1L PCSK5 TADA2B
